Organism: Mus musculus (genes given as human orthologs)
Source: Harmonizome dataset MPO Gene-Phenotype Associations
Set type: phenotype
Association: gene-phenotype associations from phenotyping studies of knockout mice
Measurement: association by various assays depending on phenotype

Genes (96):
ABCB4, ADIPOQ, ADRB2, AGER, AGTR2, AKR1A1, ANKH, CAMK4, CCN3, CCR2, CD47, CD68, CEBPB, CHSY1, CLCN7, CLDN18, CLEC2D, COL1A2, COL2A1, CRY2, CSF1, CST5, CTSK, ESRRA, FAM20C,
FARP2, FBLIM1, FBN1, FIG4, FOS, FZD9, GALNT3, GATA1, GNPTAB, GPR55, GPR65, GSK3B, HCST, HIVEP3, HTRA1, ID1, IGHM, IL20RA, INPP4B, INPP5D, IRAK3, ISG15, JAK1, JDP2, KITLG,
KLF10, LEPR, LIF, LIFR, LMNA, LRP5, LRRK1, MCPH1, MGP, MMP2, NABP2, NACA, NBR1, NCOA1, NCOR2, NFE2, NOS1, NOS2, PDIA3, PDK4, PER2, PITX1, PLCG2, POSTN, PRDM5,
PTPN2, PTPRE, PYY, RASSF2, ROR2, SBNO2, SH3BP2, SIGLEC15, SLC39A14, SOST, STAT1, TMEM119, TMEM64, TNFRSF11A, TNFSF11, TWSG1, TYROBP, USP1, VDR, WWOX, XYLT1

Gene list: abnormal bone volume
any anomaly in the amount of space occupied by bone tissue in the skeleton (Mammalian Phenotype Ontology, MP_0010874)
Link: http://www.informatics.jax.org/searches/Phat.cgi?id=MP:0010874
